PMC6547541-13059 2019 1713 MOESM2 ESM.xlsx-PageRank UP-Unnamed 23
Homo sapiens, Enrichr library Rummagene signatures

Study: PMC6547541
Set type: gene sets mined from supplementary tables of open-access papers
Resource: https://rummagene.com/

Labelled up (77):
DBP, EDNRB, ELOB, F2R, FOXP2, GRB7, HAND2, HAX1, HLF, HSPA5, HYAL2, INS, INSM1, KLF9, LGALS9, LGALS9B, LGALS9C, MAP2K5, MAPK8IP1, MAPRE3, MEF2C, MLXIPL, NANOS1, NCK2, NDN,
NDUFA13, NEUROD1, NGF, NKX2-2, NPM1, NR0B1, NR6A1, NRARP, OSR2, PAX6, PF4, PF4V1, PHB2, PHGDH, PIK3R2, POLR2I, POU2F3, PPP1CA, PRKACA, PRKD1, PSMC2, PSME1, PTGIS, RAB26, RIPPLY2,
RORB, RPS6KA5, SERPINE2, SLC38A3, SLIT3, SNAI2, SOX12, SRF, SRY, SSBP3, STK40, SUSD4, TAF9, TBL1X, TBL1Y, TCEAL1, TCF21, TCF7, THRSP, TLR4, TRIP6, TSPYL2, TWIST1, TXK, TXN,
USP2, ZFP36L2
